Organism: Homo sapiens
Source: Gene Ontology annotations
Aspect: molecular function
Evidence codes: IBA biological aspect of ancestor; IDA direct assay; IEA electronic annotation; IMP mutant phenotype

Genes annotated directly (2):
- DPAGT1: enables, IDA PMID:6289658
- GNPTAB (N-acetylglucosamine-1-phosphate transferase subunits alpha and beta): enables, IDA PMID:19955174; IDA PMID:23733939; IMP PMID:25505245; IDA PMID:25788519; 2 more

Complexes and other annotated entities (1):
- N-acetylglucosamine-1-phosphotransferase complex: enables, IDA PMID:19955174

GO term: UDP-N-acetylglucosamine-lysosomal-enzyme N-acetylglucosaminephosphotransferase activity
Catalysis of the reaction: UDP-N-acetyl-D-glucosamine + lysosomal-enzyme D-mannose = UMP + lysosomal-enzyme N-acetyl-D-glucosaminyl-phospho-D-mannose.
Identifier: GO:0003976
Parent terms: is a phosphotransferase activity, for other substituted phosphate groups
